Atp2b1
Mus musculus, miEAA, miRTarBase mature

microRNAs (13):
mmu-miR-1264-3p, mmu-miR-223-3p, mmu-miR-3074-5p, mmu-miR-384-3p, mmu-miR-3967, mmu-miR-466b-3p, mmu-miR-466c-3p, mmu-miR-466p-3p, mmu-miR-5121, mmu-miR-686, mmu-miR-691, mmu-miR-694, mmu-miR-875-3p
